# MXD4 (MAX dimerization protein 4)

Organism: Homo sapiens
Source: ChEA3 tissue library, prostate
Content: genes co-expressed with the factor in samples of this tissue

Co-expressed genes (300):
TPPP, TMEM175, WDR6, CTBP1, SLC43A2, MAN2B2, PDZD4, PLPPR2, IDUA, TBC1D9B, SLC38A10, USP20, LRPAP1, FAM234A, ZER1, SH3GLB2, GDI1, ATP6AP1, PLEKHH3, GAK, DYRK1B, CDC42BPB, SLC26A11, NISCH, MAPRE3,
RETSAT, NECAB3, PTPN23, TADA3, ABCA2, LRCH4, ASMTL, PTPRF, BRD2, P4HTM, TSC2, CNNM3, DGKQ, CBX4, TADA2B, ARRDC1, YAP1P1, MMP24OS, CSNK1D, IL17RC, CLSTN1, GPSM1, MAN1B1, ULK1, ZNF467,
ZMIZ2, USP19, PRRC2B, ROGDI, EXOC3, PSKH1, CACFD1, SSPOP, RXRA, FAM3A, ZNF512B, NPTXR, RNF123, GTPBP6, RP11-32B5.1, TBC1D16, INTS1, SLC25A6, MYL5, HS1BP3, APBB3, TAOK2, BAP1, WBP1, SLC12A7,
PTPN6, ZBTB22, CYFIP2, PIGG, ABCA3, CLBA1, CAMSAP3, HDAC10, ERBB2, STIMATE, ADCY1, ZNF513, CIRBP, ADD1, CRTC1, DGCR2, TMEM25, SPATA20, HTT, TBCD, IP6K2, PIGQ, AP2A2, PIP4K2B, DAG1,
SCAP, CACNA2D2, PLD3, INTS15, FAAP100, CCS, IZUMO4, DELE1, RBM15B, MPND, ADARB1, AC136352.3, SLC26A1, MAEA, RP11-71B7.1, TMEM129, PCNX3, PLXNA3, MAML1, CABIN1, PACS2, RAB11FIP3, SREBF1, GRIPAP1, MAST3,
TOM1L2, BRF1, STXBP5, SUFU, FAM89B, KIF1A, APLP1, OGFOD3, STK25, TOM1, ZFYVE28, ARSA, ARVCF, PTMS, ULK3, VPS26B, LYRM9, NEO1, TNK2, EEF1DP4, SCAMP4, UVSSA, MAN2B1, BRD3, TLE3,
HS6ST1, GNG7, D2HGDH, PIP5K1C, PPDPF, SMPD1, DNAJB2, CEP170B, RTL5, EHMT2, ANKRD13D, ACAA1, GBF1, RHBDD2, SLC22A17, ATG2A, USF2, PTOV1, MARCKSL1, MTND4P20, UNC119, ANAPC2, HEXIM1, CYB5R3, PABPC5,
GNB2, NOXA1, BRAT1, PLXNB3, HMG20B, LLGL2, ANKRD24, DPP7, ZFYVE27, GNAS, GET4, TBC1D13, DEAF1, FOXP4, MCRIP1, CDK20, CADM2, SBF1, NHSL3, CAMK1, DCXR, GAA, MEGF8, RPS6KA2, CRIPAK,
HID1, SGSH, RTL8C, USP11, TOLLIP, FHIP1B, TBC1D20, PIK3R2, FCSK, DENND6B, SIRT2, ZFTRAF1, PHRF1, RPL29, CLCN7, EVI5L, HDAC11, RP5-1187M17.10, SGSM3, ZNF703, ID2, PHF2, MLLT1, RPLP1, ZBTB47,
C2orf68, NBEAL2, ZBTB7B, ARHGDIA, CADM4, ABCA7, DVL3, RP5-966M1.6, CYP2C9, FBXW5, EMC10, IFT172, EVL, LAMB2, RABL6, ATG4B, ADAMTS13, AKT1, MARCHF2, ORMDL3, NAAA, HIP1R, ZNF784, RGL2, RAB40C,
PLEKHB1, NSMF, TTC3P1, USP22, VCX, PCGF2, SH2B1, PI4KA, SIGIRR, NACC2, PCBP4, SMARCD3, GLI4, TMEM150A, MAPK8IP1, DCLK2, NPDC1, SEZ6L2, INPPL1, PATZ1, TSPAN9, EXOC7, MAPT, ARHGAP33, STXBP1,
TBC1D17, FBRS, ZNF862, PGAP3, TMEM94, PCGF3, SPPL2B, RING1, ENTPD8, GORASP1, SGSM2, AP1B1, OTUD5, MYADML2, DVL2, WFS1, SUPT5H, ADAM15, NKX3-2, TMEM134, TTYH3, CHLSN, DDAH2, ACTR1B, GATA1
